NPPB
Homo sapiens, Harmonizome dataset DGIdb Drug Targets 2026

natriuretic peptide B. This gene is a member of the natriuretic peptide family and encodes a secreted protein which functions as a cardiac hormone. The protein undergoes two cleavage events, one within the cell and a second after secretion into the blood. The protein's biological actions include natriuresis, diuresis, vasorelaxation, inhibition of renin and aldosterone secretion, and a key role in cardiovascular homeostasis. A high concentration of this protein in the bloodstream is indicative of heart failure. The protein also acts as an antimicrobial peptide with antibacterial and antifungal activity. Mutations in this gene have been associated with postmenopausal osteoporosis. [provided by RefSeq, Nov 2014] (NCBI Entrez Gene Database, 4879)

Link: https://dgidb.org/results?searchType=drug&searchTerms=NPPB
Set type: drug
Association: protein-drug associations by data aggregation and curation
Measurement: association by data aggregation

Genes (8):
CLCN7, CLCN2, HSPA5, ANO1, CFTR, TRPA1, CYP2C9, MAPT
